uridylyltransferase activity
Candida parapsilosis CDC317, Gene Ontology annotations

Catalysis of the transfer of an uridylyl group to an acceptor.

Identifier: GO:0070569
Synonyms: uridyl transferase activity; uridyltransferase activity
Parent terms: is a nucleotidyltransferase activity
Aspect: molecular function
Evidence codes: IEA electronic annotation

Genes annotated directly (1):
- UAP1 (UDP-N-acetylglucosamine diphosphorylase): enables, IEA
